# aminoacyl-tRNA deacylase activity

Organism: Caenorhabditis elegans
Source: Gene Ontology annotations
Aspect: molecular function
Evidence codes: IBA biological aspect of ancestor; IEA electronic annotation

The hydrolysis of an incorrectly aminoacylated tRNA.

Genes annotated directly (2):
- aars-1 (Alanine--tRNA ligase, mitochondrial): enables, IBA
- aars-2 (Alanine--tRNA ligase, cytoplasmic): enables, IBA

Genes annotated directly: enables, IEA (6):
glp-4, vars-1, iars-1, lars-1, iars-2, pqn-68

Identifier: GO:0002161
Synonyms: aminoacyl-tRNA editing activity
Parent terms: is a carboxylic ester hydrolase activity; is a catalytic activity, acting on a tRNA; is a deacylase activity
Child terms with annotated genes: D-aminoacyl-tRNA deacylase activity (1); Gly-tRNA(Ala) deacylase activity (1)
